PTH2 (Homo sapiens): relations recorded in curated interaction databases

PTH2 interacts with AMD1 (IntAct/BioGRID) [PMID 28514442, 33961781]; PTH2R (HPRD) [PMID 10854439].